Organism: Homo sapiens
Source: DisGeNET, all sources
Class: Disease or Syndrome

Score 0.1 to 0.3 (55):
ACADSB BIN1 CAPN3 COL6A1 COL6A2 COL6A3 COL12A1 DNA2 FUS GPR35 HNRNPA1 HNRNPA2B1 LAMP2 LMNA MST1 MUSK MYH7 MYOD1 NAGA NUP88 POLG PEX5 ALDH18A1 RAPSN RYR1
SLC16A2 VAMP1 TCF4 TK2 TPM2 TPM3 TTN VCP SQSTM1 TRIP4 BAG3 SPEG POMT1 POLR3A TARDBP TBK1 YARS2 RBM28 SELENON SPTBN4 SLC52A2 PYROXD1 PGAP1 MYPN LMNB2
MGME1 DNAJC19 C9orf72 DOK7 CHCHD10

Score below 0.1, mostly text-mined (1):
SPTLC1

Disease: Generalized amyotrophy
UMLS: C1389113
